Organism: Mus musculus
Source: miEAA, NPInter mature

microRNAs (20):
- mmu-miR-1191a
- mmu-miR-126a-5p
- mmu-miR-1905
- mmu-miR-1955-5p
- mmu-miR-22-3p
- mmu-miR-302a-3p
- mmu-miR-33-3p
- mmu-miR-346-5p
- mmu-miR-425-3p
- mmu-miR-470-3p
- mmu-miR-489-3p
- mmu-miR-493-3p
- mmu-miR-499-5p
- mmu-miR-500-3p
- mmu-miR-501-3p
- mmu-miR-543-3p
- mmu-miR-664-3p
- mmu-miR-667-3p
- mmu-miR-669g
- mmu-miR-693-3p

microRNA set: Eef1a1
